sodium ion transmembrane transport
Schizosaccharomyces pombe, Gene Ontology annotations

A process in which a sodium ion is transported from one side of a membrane to the other by means of some agent such as a transporter or pore.

Identifier: GO:0035725
Synonyms: sodium ion membrane transport
Parent terms: is a sodium ion transport; is a monoatomic cation transmembrane transport
Child terms with annotated genes: sodium ion export across plasma membrane (2)
Aspect: biological process
Evidence codes: IEA electronic annotation; ISO sequence orthology

Genes annotated directly (2):
- cta3 (P-type calcium transport ATPase Cta3): involved in, IEA
- SPOM_SPAC15A10.06 (CPA1 sodium ion/proton antiporter): involved in, ISO

Further genes annotated to more specific terms (2):
nhe1, sod22
